Organism: Pseudomonas aeruginosa PAO1
Source: Gene Ontology annotations
Aspect: molecular function
Evidence codes: IBA biological aspect of ancestor; IEA electronic annotation; IMP mutant phenotype

Genes annotated directly (1):
- hutI: enables, IMP PMID:4290562; IEA; IBA

GO term: imidazolonepropionase activity
Catalysis of the reaction: (S)-3-(4-oxo-4,5-dihydro-1H-imidazol-5-yl)propanoic acid + H2O = N-formimidoyl-L-glutamate + H+.
Identifier: GO:0050480
Parent terms: is a hydrolase activity, acting on carbon-nitrogen (but not peptide) bonds, in cyclic amides
